Curated Gene Ontology annotations of one organism
Evidence codes: EXP inferred from experiment; IDA direct assay; IEP expression pattern; IMP mutant phenotype; IPI physical interaction; ISS sequence or structural similarity

cell division (biological process, GO:0051301)
- gidA (tRNA uridine 5-carboxymethylaminomethyl modification enzyme MnmG): involved in, IMP PMID:22109813

cellular stress response to acid chemical (biological process, GO:0097533)
- rpoE (ECF RNA polymerase sigma-E factor): involved in, IMP PMID:19170886
- rseA (Anti-sigma-E factor RseA): involved in, IMP PMID:19170886
- degS (Serine endoprotease DegS): NOT involved in, IMP PMID:19170886
- rsep (Regulator of sigma-E protease RseP): involved in, IMP PMID:19170886

chromosome segregation (biological process, GO:0007059)
- gidA: involved in, IMP PMID:22109813

killing of cells of another organism (biological process, GO:0031640)
- slrP (E3 ubiquitin-protein ligase SlrP): involved in, IMP PMID:19690162

negative regulation of cell adhesion involved in single-species biofilm formation (biological process, GO:1900188)
- flhC (Flagellar transcriptional regulator FlhC): involved in, IMP PMID:17074910
- fliA (RNA polymerase sigma factor FliA): involved in, IMP PMID:17074910
- flhD (Flagellar transcriptional regulator FlhD): involved in, IMP PMID:17074910

positive regulation of DNA-templated transcription (biological process, GO:0045893)
- cueR (HTH-type transcriptional regulator CueR): involved in, IEP PMID:20807206

positive regulation of protein localization (biological process, GO:1903829)
- sctB1 (SPI-1 type 3 secretion system translocon protein SctB): involved in, ISS

positive regulation of single-species biofilm formation on inanimate substrate (biological process, GO:1900233)
- barA (histidine kinase): involved in, IMP PMID:17074910

protein secretion by the type III secretion system (biological process, GO:0030254)
- sspH2 (E3 ubiquitin-protein ligase SspH2): involved in, IDA PMID:10861017
- slrP: involved in, IDA PMID:10861017
- sspH1 (E3 ubiquitin-protein ligase SspH1): involved in, IDA PMID:10861017

protein ubiquitination (biological process, GO:0016567)
- sopA (E3 ubiquitin-protein ligase SopA): involved in, ISS
- sspH2: involved in, IDA PMID:10861017
- slrP: involved in, ISS; involved in, IDA PMID:19690162
- sspH1: involved in, IDA PMID:18005683

proteolysis (biological process, GO:0006508)
- degS: involved in, IMP PMID:19170886
- rsep: involved in, IMP PMID:19170886

response to temperature stimulus (biological process, GO:0009266)
- rpoE: involved in, IEP PMID:19170886
- degS: involved in, IMP PMID:19170886
- rsep: involved in, IMP PMID:19170886

symbiont-mediated perturbation of host cell endomembrane system (biological process, GO:0052025)
- sseJ (Secreted effector protein): involved in, IDA PMID:18996344

symbiont-mediated perturbation of host microtubule cytoskeleton (biological process, GO:0141028)
- sseJ: involved in, IDA PMID:18996344; involved in, IDA PMID:28235057

cell outer membrane (cellular component, GO:0009279)
- sctC2 (SPI-2 type 3 secretion system secretin): located in, EXP PMID:10406797

cytoplasm (cellular component, GO:0005737)
- suhB (Nus factor SuhB): located in, ISS

extracellular region (cellular component, GO:0005576)
- sopA: located in, ISS
- sspH1: located in, EXP PMID:10564523; located in, EXP PMID:10861017
- sctB1: located in, EXP PMID:10972831

host cell cytoplasm (cellular component, GO:0030430)
- sifA (Secreted effector protein): located in, IDA PMID:18996344
- sspH1: located in, EXP PMID:10861017; located in, EXP PMID:10564523
- sarA (Salmonella anti-inflammatory response activator): located in, EXP PMID:20974834; located in, EXP PMID:29924996

host cell late endosome (cellular component, GO:0044184)
- sseJ: located in, IDA PMID:18996344

host cell membrane (cellular component, GO:0033644)
- sctB1: located in, ISS

host cell nucleus (cellular component, GO:0042025)
- sspH1: located in, IDA PMID:16611232

host cell plasma membrane (cellular component, GO:0020002)
- sifA: located in, IDA PMID:18996344
- sspH2: located in, IDA PMID:10861017
- sseJ: located in, IDA PMID:18996344

plasma membrane (cellular component, GO:0005886)
- yddG (Aromatic amino acid exporter YddG): located in, ISS
- paeA (Polyamine export protein): located in, ISS

protein-DNA complex (cellular component, GO:0032993)
- cueR: part of, IPI with RefSeq:NC_016856.1 PMID:20807206

2-dehydro-3-deoxy-phosphogluconate aldolase activity (molecular function, GO:0008675)
- dgaF (2-dehydro-3-deoxy-phosphogluconate aldolase): enables, EXP PMID:23836865

DNA-binding transcription activator activity (molecular function, GO:0001216)
- cueR: enables, IPI with RefSeq:NC_016856.1 PMID:20807206

inositol monophosphate phosphatase activity (molecular function, GO:0052834)
- suhB: enables, ISS

protein binding (molecular function, GO:0005515)
- steC (Secreted effector kinase SteC): enables, IPI with UniProtKB:O95466 PMID:34237247; enables, IPI with UniProtKB:Q9JL26 PMID:34237247
- groEL (Chaperonin GroEL): enables, IPI with UniProtKB:A0A0F6AZQ1 PMID:34237247; enables, IPI with UniProtKB:A0A0F6B423 PMID:34237247; enables, IPI with UniProtKB:A0A0F6B9Z0 PMID:34237247
- sifA: enables, IPI with UniProtKB:Q8IWE5 PMID:18996344; enables, IPI with UniProtKB:Q8IWE5 (occurs in endosome membrane) PMID:18996344
- pipB2 (Secreted effector protein PipB2 N-terminal domain-containing protein): enables, IPI with UniProtKB:P04083 PMID:34237247; enables, IPI with UniProtKB:P10107 PMID:34237247; enables, IPI with UniProtKB:Q9EP69 PMID:34237247
- atpB (ATP synthase subunit a): enables, IPI with UniProtKB:D0ZLQ7 (occurs in membrane) PMID:23827679
- mgtC (Protein MgtC): enables, IPI with UniProtKB:A0A0F6B941 (occurs in membrane) PMID:23827679
- sseI (Tox-PLDMTX domain-containing protein): enables, IPI with UniProtKB:P63085 PMID:27822540
- slrP: enables, IPI with UniProtKB:P10599 (occurs in ubiquitin ligase complex) PMID:19690162; enables, IPI with UniProtKB:P10599 PMID:19690162
- STM14_4996 (Cytoplasmic protein): enables, IPI with UniProtKB:A0A0F6BAJ3 PMID:34237247
- sseL (Deubiquitinase SseL): enables, IPI with UniProtKB:E9Q5F6 PMID:27822540; enables, IPI with UniProtKB:P29595 PMID:27822540; enables, IPI with UniProtKB:A0A0F6BAJ3 PMID:34237247
- sseJ: enables, IPI with UniProtKB:P61586 (occurs in host cell endosome) PMID:22740689; enables, IPI with UniProtKB:O35604 PMID:34237247; enables, IPI with UniProtKB:P04083 PMID:34237247
- sspH1: enables, IPI with UniProtKB:Q16512 PMID:16611232
- pipB (Secreted effector protein PipB2 N-terminal domain-containing protein): enables, IPI with UniProtKB:A0A0F6BAJ3 PMID:34237247; enables, IPI with UniProtKB:P04083 PMID:34237247; enables, IPI with UniProtKB:Q8NEN9 PMID:34237247

transcription cis-regulatory region binding (molecular function, GO:0000976)
- cueR: enables, IPI with RefSeq:NC_016856.1 PMID:20807206

ubiquitin protein ligase activity (molecular function, GO:0061630)
- slrP: enables, IDA PMID:19690162
- sspH1: enables, EXP PMID:18005683

ubiquitin-protein transferase activity (molecular function, GO:0004842)
- sopA: enables, ISS
- sspH2: enables, IDA PMID:10861017
- slrP: enables, ISS
- sspH1: enables, IDA PMID:18005683

Organism: Salmonella enterica subsp. enterica serovar Typhimurium str. 14028S
